Gene set: kinase regulator activity
Species: Homo sapiens
Database: Harmonizome dataset GO Molecular Function Annotations 2015
Description: Modulates the activity of a kinase, an enzyme which catalyzes of the transfer of a phosphate group, usually from ATP, to a substrate molecule. (Gene Ontology, GO_0019207)
Link: http://amigo.geneontology.org/amigo/term/GO:0019207
Set type: molecular function

Genes (142):
- ABI1 (abl interactor 1)
- AFAP1L2 (actin filament associated protein 1 like 2)
- AHSG (alpha 2-HS glycoprotein)
- ALS2 (alsin Rho guanine nucleotide exchange factor ALS2)
- ANGPT4 (angiopoietin 4)
- ANKRD54 (ankyrin repeat domain 54)
- APC (APC regulator of Wnt signaling pathway)
- BCCIP (BRCA2 and CDKN1A interacting protein)
- BCL10 (BCL10 immune signaling adaptor)
- CAB39 (calcium binding protein 39)
- CAMK2N1 (calcium/calmodulin dependent protein kinase II inhibitor 1)
- CAMK2N2 (calcium/calmodulin dependent protein kinase II inhibitor 2)
- CASP3 (caspase 3)
- CCKBR (cholecystokinin B receptor)
- CCL5 (C-C motif chemokine ligand 5)
- CCND1 (cyclin D1)
- CCNE1 (cyclin E1)
- CCNE2 (cyclin E2)
- CCNH (cyclin H)
- CCNQ (cyclin Q)
- CCNY (cyclin Y)
- CD24 (CD24 molecule)
- CDK4 (cyclin dependent kinase 4)
- CDK5R1 (cyclin dependent kinase 5 regulatory subunit 1)
- CDK5R2 (cyclin dependent kinase 5 regulatory subunit 2)
- CDKN1A (cyclin dependent kinase inhibitor 1A)
- CDKN1B (cyclin dependent kinase inhibitor 1B)
- CDKN1C (cyclin dependent kinase inhibitor 1C)
- CDKN2A (cyclin dependent kinase inhibitor 2A)
- CDKN2B (cyclin dependent kinase inhibitor 2B)
- CDKN2C (cyclin dependent kinase inhibitor 2C)
- CDKN2D (cyclin dependent kinase inhibitor 2D)
- CEP43 (centrosomal protein 43)
- CHP1 (calcineurin like EF-hand protein 1)
- CIB1 (calcium and integrin binding 1)
- CISH (cytokine inducible SH2 containing protein)
- CKS1B (CDC28 protein kinase regulatory subunit 1B)
- CKS2 (CDC28 protein kinase regulatory subunit 2)
- CSNK2B (casein kinase 2 beta)
- CXCL10 (C-X-C motif chemokine ligand 10)
- DAXX (death domain associated protein)
- DBF4B (DBF4B-CDC7 kinase regulatory subunit)
- DNAJC3 (DnaJ heat shock protein family (Hsp40) member C3)
- DUS2 (dihydrouridine synthase 2)
- DUSP19 (dual specificity phosphatase 19)
- EGF (epidermal growth factor)
- ELP1 (elongator acetyltransferase complex subunit 1)
- ELP3 (elongator acetyltransferase complex subunit 3)
- ELP4 (elongator acetyltransferase complex subunit 4)
- EPO (erythropoietin)
- ERBB3 (erb-b2 receptor tyrosine kinase 3)
- ERCC6 (ERCC excision repair 6, chromatin remodeling factor)
- FAF1 (Fas associated factor 1)
- FGF13 (fibroblast growth factor 13)
- GAS6 (growth arrest specific 6)
- GHRL (ghrelin and obestatin prepropeptide)
- GMFB (glia maturation factor beta)
- GMFG (glia maturation factor gamma)
- GPRC5B (G protein-coupled receptor class C group 5 member B)
- GREM1 (gremlin 1, DAN family BMP antagonist)
- GSTP1 (glutathione S-transferase pi 1)
- HEXIM1 (HEXIM P-TEFb complex subunit 1)
- HEXIM2 (HEXIM P-TEFb complex subunit 2)
- HSPB1 (heat shock protein family B (small) member 1)
- HYAL2 (hyaluronidase 2)
- IBTK (inhibitor of Bruton tyrosine kinase)
- IGF2 (insulin like growth factor 2)
- IL2 (interleukin 2)
- INCA1 (inhibitor of CDK, cyclin A1 interacting protein 1)
- IQGAP1 (IQ motif containing GTPase activating protein 1)
- ITSN1 (intersectin 1)
- KAT2B (lysine acetyltransferase 2B)
- KLF4 (KLF transcription factor 4)
- LRP6 (LDL receptor related protein 6)
- LTF (lactotransferrin)
- MACROH2A1 (macroH2A.1 histone)
- MADD (MAP kinase activating death domain)
- MALT1 (MALT1 paracaspase)
- MAP2K1 (mitogen-activated protein kinase kinase 1)
- MAP2K2 (mitogen-activated protein kinase kinase 2)
- MAPK8IP1 (mitogen-activated protein kinase 8 interacting protein 1)
- MARK2 (microtubule affinity regulating kinase 2)
- MBIP (MAP3K12 binding inhibitory protein 1)
- MOB1B (MOB kinase activator 1B)
- MT3 (metallothionein 3)
- NCK1 (NCK adaptor protein 1)
- NCKAP1L (NCK associated protein 1 like)
- NKX3-1 (NK3 homeobox 1)
- NPM1 (nucleophosmin 1)
- NRG1 (neuregulin 1)
- NRG3 (neuregulin 3)
- PAK2 (p21 (RAC1) activated kinase 2)
- PARP16 (poly(ADP-ribose) polymerase family member 16)
- PIK3CA (phosphatidylinositol-4,5-bisphosphate 3-kinase catalytic subunit alpha)
- PIK3R1 (phosphoinositide-3-kinase regulatory subunit 1)
- PIK3R2 (phosphoinositide-3-kinase regulatory subunit 2)
- PIK3R3 (phosphoinositide-3-kinase regulatory subunit 3)
- PIK3R5 (phosphoinositide-3-kinase regulatory subunit 5)
- PIK3R6 (phosphoinositide-3-kinase regulatory subunit 6)
- PKIA (cAMP-dependent protein kinase inhibitor alpha)
- PKIB (cAMP-dependent protein kinase inhibitor beta)
- PKIG (cAMP-dependent protein kinase inhibitor gamma)
- PPP1R1B (protein phosphatase 1 regulatory inhibitor subunit 1B)
- PRKAG1 (protein kinase AMP-activated non-catalytic subunit gamma 1)
- PRKAG2 (protein kinase AMP-activated non-catalytic subunit gamma 2)
- PRKAR1A (protein kinase cAMP-dependent type I regulatory subunit alpha)
- PRKAR1B (protein kinase cAMP-dependent type I regulatory subunit beta)
- PRKAR2A (protein kinase cAMP-dependent type II regulatory subunit alpha)
- PRKAR2B (protein kinase cAMP-dependent type II regulatory subunit beta)
- PRKRIP1 (PRKR interacting protein 1)
- RACK1 (receptor for activated C kinase 1)
- RAPGEF3 (Rap guanine nucleotide exchange factor 3)
- RAPGEF4 (Rap guanine nucleotide exchange factor 4)
- RARA (retinoic acid receptor alpha)
- RGCC (regulator of cell cycle)
- RHOH (ras homolog family member H)
- SFN (stratifin)
- SH3BP5 (SH3 domain binding protein 5)
- SOCS1 (suppressor of cytokine signaling 1)
- SOCS2 (suppressor of cytokine signaling 2)
- SOCS3 (suppressor of cytokine signaling 3)
- SOCS4 (suppressor of cytokine signaling 4)
- SOCS5 (suppressor of cytokine signaling 5)
- SOCS6 (suppressor of cytokine signaling 6)
- SOCS7 (suppressor of cytokine signaling 7)
- SPRED1 (sprouty related EVH1 domain containing 1)
- SPRED2 (sprouty related EVH1 domain containing 2)
- SPRY2 (sprouty RTK signaling antagonist 2)
- STK11 (serine/threonine kinase 11)
- STK3 (serine/threonine kinase 3)
- STK4 (serine/threonine kinase 4)
- STRADA (STE20 related adaptor alpha)
- TAB1 (TGF-beta activated kinase 1 (MAP3K7) binding protein 1)
- TAOK3 (TAO kinase 3)
- TESC (tescalcin)
- TOM1L1 (target of myb1 like 1 membrane trafficking protein)
- TRIB1 (tribbles pseudokinase 1)
- TRIB2 (tribbles pseudokinase 2)
- TRIB3 (tribbles pseudokinase 3)
- WNK1 (WNK lysine deficient protein kinase 1)
- WNT11 (Wnt family member 11)
- YWHAG (tyrosine 3-monooxygenase/tryptophan 5-monooxygenase activation protein gamma)
